Gene list: abnormality of the metatarsal bones
Species: Homo sapiens
Database: Harmonizome dataset HPO Gene-Disease Associations
Description: Abnormalities of the metatarsal bones (i.e. of five tubular bones located between the tarsal bones of the hind- and mid-foot and the phalanges of the toes). (Human Phenotype Ontology, HP_0001832)
Link: http://compbio.charite.de/hpoweb/showterm?id=HP:0001832
Set type: phenotype
Association: gene-phenotype associations by mapping disease genes to disease phenotypes
Measurement: association by data aggregation

Genes (70):
MAFB, POC1A, PHYH, WNT7A, FBN2, LIG4, TRPV4, SMARCA2, COL2A1, PEX5, RAB33B, RAB23, FGFR1, FAT4, ABCC9, TRPS1, NSUN2, FBLN1, PRG4, SHOX, IHH, PRKAR1A, ACVR1, LMBR1, TNNT3,
GUSB, HDAC4, GNAS, TP63, HOXD13, FLNB, FLNA, EZH2, DYM, SIL1, SKI, MYH8, GDF5, KCNJ2, TPM2, TWIST1, ERCC6, FBN1, VPS13B, B3GAT3, NPR2, MMP2, CANT1, DHCR7, DCHS1,
FGFR2, LRP5, TNNI2, SALL1, MYH3, RBPJ, B3GALT6, DDR2, CHSY1, ADAMTS10, PTHLH, RAB3GAP2, PORCN, B3GLCT, ZBTB20, HOXA13, FGF9, PEX1, ABCD3, PDE4D
